ULK1 (unc-51 like autophagy activating kinase 1)
Homo sapiens, KEA3, STRING.bind library

Content: physical partners from STRING

Interacting proteins (40):
- PRKAA2 (protein kinase AMP-activated catalytic subunit alpha 2)
- PRKAG1 (protein kinase AMP-activated non-catalytic subunit gamma 1)
- MLST8 (MTOR associated protein MLST8)
- RPTOR (regulatory associated protein of MTOR complex 1)
- RB1CC1 (RB1 inducible coiled-coil 1)
- RAB1A (RAB1A, member RAS oncogene family)
- PRKDC (protein kinase, DNA-activated, catalytic subunit)
- FEZ1 (fasciculation and elongation protein zeta 1)
- ATG4A (autophagy related 4A cysteine peptidase)
- RAB11B (RAB11B, member RAS oncogene family)
- ATG4B (autophagy related 4B cysteine peptidase)
- SMG1 (SMG1 nonsense mediated mRNA decay associated PI3K related kinase)
- RRAGA (Ras related GTP binding A)
- SMCR8 (SMCR8-C9orf72 complex subunit)
- ATG13 (autophagy related 13)
- RRAGB (Ras related GTP binding B)
- RHEB (Ras homolog, mTORC1 binding)
- TBC1D14 (TBC1 domain family member 14)
- RAB11A (RAB11A, member RAS oncogene family)
- PRKAB2 (protein kinase AMP-activated non-catalytic subunit beta 2)
- BOLA2B (bolA family member 2B)
- PRKAA1 (protein kinase AMP-activated catalytic subunit alpha 1)
- RRAGD (Ras related GTP binding D)
- ATG101 (autophagy related 101)
- MTOR (mechanistic target of rapamycin kinase)
- A1BG-AS1 (A1BG antisense RNA 1)
- PRKAG2 (protein kinase AMP-activated non-catalytic subunit gamma 2)
- SLC38A9 (solute carrier family 38 member 9)
- LAMTOR5 (late endosomal/lysosomal adaptor, MAPK and MTOR activator 5)
- ULK2 (unc-51 like autophagy activating kinase 2)
- RRAGC (Ras related GTP binding C)
- LAMTOR2 (late endosomal/lysosomal adaptor, MAPK and MTOR activator 2)
- LAMTOR1 (late endosomal/lysosomal adaptor, MAPK and MTOR activator 1)
- LAMTOR3 (late endosomal/lysosomal adaptor, MAPK and MTOR activator 3)
- LAMTOR4 (late endosomal/lysosomal adaptor, MAPK and MTOR activator 4)
- PASK (PAS domain containing serine/threonine kinase)
- PRKAG3 (protein kinase AMP-activated non-catalytic subunit gamma 3)
- BOLA2 (bolA family member 2)
- SDCBP (syndecan binding protein)
- PRKAB1 (protein kinase AMP-activated non-catalytic subunit beta 1)
